Compound: S-ETOMIDATE
Species: Homo sapiens
Database: Probes & Drugs

Targets (10):
- AMPC: biochemical pActivity 5.0
- CYP1A2 (cytochrome P450 family 1 subfamily A member 2): biochemical pActivity 5.2
- CYP2C19 (cytochrome P450 family 2 subfamily C member 19): biochemical pActivity 5.3
- CYP2C9 (cytochrome P450 family 2 subfamily C member 9): biochemical pActivity 4.9
- CYP3A4 (cytochrome P450 family 3 subfamily A member 4): biochemical pActivity 6.1
- FFP: biochemical pActivity 4.45
- GABRA1 (gamma-aminobutyric acid type A receptor subunit alpha1): biochemical pActivity 4.33
- GABRB2 (gamma-aminobutyric acid type A receptor subunit beta2): biochemical pActivity 4.33
- GABRG2 (gamma-aminobutyric acid type A receptor subunit gamma2): biochemical pActivity 4.33
- LMNA (lamin A/C): biochemical pActivity 6.45
